# GO0000098 sulfur amino acid catabolic process

Organism: Homo sapiens
Source: miEAA, miRWalk GO mature

microRNAs (12):
hsa-let-7b-5p, hsa-let-7d-5p, hsa-miR-1-3p, hsa-miR-124-3p, hsa-miR-17-5p, hsa-miR-192-5p, hsa-miR-193b-3p, hsa-miR-215-5p, hsa-miR-222-3p, hsa-miR-26b-5p, hsa-miR-335-5p, hsa-miR-548b-3p
